aminopterin
Homo sapiens, DSigDB

Evidence: PubChem bioassay activity

Targets (5):
- HCRTR1 (hypocretin receptor 1)
- BLM (BLM RecQ like helicase): Potency 19.9526 uM
- NFE2L2 (NFE2 like bZIP transcription factor 2): Potency 0.077 uM
- EHMT2 (euchromatic histone lysine methyltransferase 2): Potency 2.6679 uM
- TDP1 (tyrosyl-DNA phosphodiesterase 1): Potency 16.3601 uM
